# L-leucine transport

Organism: Homo sapiens
Source: Gene Ontology annotations
Aspect: biological process
Evidence codes: IBA biological aspect of ancestor; IDA direct assay; IEA electronic annotation; IMP mutant phenotype; ISS sequence or structural similarity

The directed movement of L-leucine, 2-amino-4-methylpentanoic acid, into, out of or within a cell, or between cells, by means of some agent such as a transporter or pore.

Genes annotated directly (10):
- SLC43A2 (solute carrier family 43 member 2): involved in, IDA PMID:15659399; IEA
- SLC3A2 (solute carrier family 3 member 2): involved in, IDA PMID:10574970; IDA PMID:11557028; IDA PMID:11564694; IDA PMID:12225859; 4 more
- SLC7A6 (solute carrier family 7 member 6): involved in, IDA PMID:16785209; IEA
- SLC43A1 (solute carrier family 43 member 1): involved in, IDA PMID:12930836; ISS; IEA
- LLGL2 (LLGL scribble cell polarity complex component 2): involved in, IMP PMID:30996345
- SLC6A17 (solute carrier family 6 member 17): involved in, ISS; IBA; IEA
- SLC6A15 (solute carrier family 6 member 15): involved in, ISS; IBA; IEA
- SLC7A8 (solute carrier family 7 member 8): involved in, ISS (part of choroid plexus epithelial cell); IEA
- SLC7A7 (solute carrier family 7 member 7): involved in, IDA PMID:9829974; IDA PMID:9878049; IEA
- SLC7A5 (solute carrier family 7 member 5): involved in, IDA PMID:10049700; IDA PMID:10574970; IDA PMID:11557028; IDA PMID:11564694; 4 more

Further genes annotated to more specific terms (1):
SLC7A4

Identifier: GO:0015820
Parent terms: is a branched-chain amino acid transport; is a neutral amino acid transport; is a L-amino acid transport
Child terms with annotated genes: L-leucine import across plasma membrane (4)
